Set: Torsades De Pointes
Species: Homo sapiens
Database: Harmonizome dataset DisGeNET Gene-Disease Associations
Link: https://www.disgenet.org/browser/0/1/0/C0040479
Set type: disease
Association: gene-disease associations curated from genetic association studies
Measurement: genetic association by data aggregation from genome-wide association and other genetic association studies

Genes (50):
ABCB1 ACE ADRA2C ADRB1 AKAP9 ALG10B ANK2 ATP12A ATP4A ATP5F1A C18ORF21 CALM1 CALM2 CAV3 CRP CYP19A1 CYP2D6 CYP3A4 HTR4 IL1A IL1B IL6 KCNA4 KCNA5 KCNE1
KCNE2 KCNH2 KCNJ5 KCNK3 KCNQ1 LBR NAA10 NOS1AP NR1I2 ORM1 RAPGEF4 RNPEP RYR2 SARDH SCN10A SCN4B SCN5A SLC24A3 SLCO1B1 SLCO3A1 SNTA1 SRL TLX2 TNF TRDN
